split septin rings
Candida dubliniensis CD36, Gene Ontology annotations

A pair of rings that flank the site of cell division, formed by splitting of the septin ring (or collar) prior to cytokinesis; this double ring structure is thought to trap proteins needed for cytokinesis or the formation of the new membrane or cell wall between the two septin rings. Split septin rings are known to occur in budding yeast cells and probably occur in other cell types as well.

Identifier: GO:0032176
Parent terms: is a septin cytoskeleton; part of cytoskeleton
Aspect: cellular component
Evidence codes: IEA electronic annotation

Genes annotated directly (1):
- CDC12 (septin): located in, IEA
